# intracellular sphingolipid homeostasis

Organism: Aspergillus nidulans FGSC A4
Source: Gene Ontology annotations
Aspect: biological process
Evidence codes: IBA biological aspect of ancestor

A homeostatic process involved in the maintenance of a steady state level of sphingolipids within a cell.

Genes annotated directly (1):
- ANIA_01933 (ORMDL family protein): involved in, IBA

Identifier: GO:0090156
Synonyms: cellular sphingolipid homeostasis
Parent terms: is a intracellular chemical homeostasis; is a lipid homeostasis
